GO term: cellular_component (part 2 of 2)
Species: Nakaseomyces glabratus CBS 138
Database: Gene Ontology annotations
Description: A location, relative to cellular compartments and structures, occupied by a macromolecular machine. There are three types of cellular components described in the gene ontology: (1) the cellular anatomical entity where a gene product carries out a molecular function (e.g., plasma membrane, cytoskeleton) or membrane-enclosed compartments (e.g., mitochondrion); (2) virion components, where viral proteins act, and (3) the stable macromolecular complexes of which gene product are parts (e.g., the clathrin complex).
Identifier: GO:0005575
Synonyms: cell or subcellular entity; cellular component
Child terms with annotated genes: protein-containing complex (383); cellular anatomical structure (1585)
Aspect: cellular component
Further genes annotated only to more specific terms: 1641
Evidence codes: ND no data

Genes annotated directly: is active in, ND, continued:
CAGL0M09207g, CAGL0I03256g, CAGL0L08052g, CAGL0B03597g, CAGL0H04587g, HAC1, CAGL0M04521g, CAGL0I09790g, RGT1, CAGL0C03355g, CAGL0H05269g, CAGL0M06567g, CAGL0C04917g, CAGL0I06666g, ARG81, CAGL0K05269g, ARG8, CAGL0E06402g, CAGL0A04301g, CAGL0H07601g, CAGL0G06446g, CAGL0L11704g, CAGL0M04851g, CAGL0B01188g, CAGL0B01925g,
CAGL0M11352g, CAGL0G09680r, CAGL0F08855g, CAGL0G01386g, CAGL0K05423g, CAGL0G03685g, CAGL0E03740g, CAGL0I09922g, CAGL0J09394g, nup116, CAGL0I05764g, CAGL0C01155g, CAGL0I01958g, CAGL0H05005g, CAGL0I09548g, CAGL0H10274g, CAGL0L05940g, CAGL0I06248g, CAGL0C01177g, MT-II, CAGL0A01111g, CAGL0M01056g, NDT80, RKI1, CAGL0H06622g,
GLO1, CAGL0J05852g, CAGL0F03267g, MEU1, SWD1, CAGL0H04191g, CAGL0H09724g, CAGL0E06380g, CAGL0J03916g, CAGL0A04015g, tM(CAU)1, CAGL0I08305g, CAGL0M04235g, CAGL0L06688g, CAGL0H07425g, CAGL0C04235g, CAGL0H05885g, CAGL0J07502g, CAGL0I00638g, CAGL0M01694g, CAGL0K10934g, CAGL0M06017g, CAGL0M05819g, BCK1, PKH2,
CAGL0B03014g, CAGL0L01067g, CAGL0H10340g, CAGL0G01760g, CAGL0H07931g, CAGL0G01298g, CAGL0I10813g, CAGL0L03685r, MED2, CAGL0H05973g, CAGL0F07799g, CAGL0J05368g, CAGL0C00946g, CAGL0G02057g, CAGL0M05269g, CAGL0G07062g, CAGL0B03927g, tL(CAA)3, CAGL0K07612g, CAGL0L02893g, CAGL0G02343g, CAGL0J07062g, CAGL0G00396g, CAGL0F00561g, CAGL0H02453g,
CAGL0I08107g, CAGL0C02805g, CAGL0K06391g, CAGL0K01639g, CAGL0F02761g, CAGL0L02101g, CAGL0K03619g, CAGL0M02541g, CAGL0A02904g, CAGL0K00253g, CAGL0E01573g, CAGL0K00781g, CAGL0C00759g, VMA1, POM152, BAT1, CAGL0K01961r, CAGL0I09416g, CAGL0A04037g, CAGL0K08228g, CAGL0E03025g, CAGL0H05093g, tK(CUU)1, CAGL0L02387g, CAGL0D03454g,
CAGL0H03091g, ALA1, CAGL0F01155g, CAGL0M06809g, CAGL0L13156g, BMT3, CAGL0E06490g, CAGL0I04598g, CAGL0H02827g, CAGL0C00319g, ERG26, CAGL0D05456g, CAGL0K09702g, CAGL0I04092g, CAGL0H10582g, CAGL0G04081g, CAGL0L07568g, CAGL0G04697g, CAGL0D02156g, CAGL0M12771g, CAGL0F05907g, CAGL0I10989g, CAGL0G03267g, CAGL0G04741g, YPS8,
CAGL0G02959g, CAGL0H02189g, tT(AGU)8, DOG2, CAGL0A02145g, tE(CUC)3, CAGL0F08437g, RDN25-1, CAGL0L01892r, CAGL0I05808g, STH1, CAGL0F03641g, CAGL0L07392g, CAGL0I05610g, CAGL0K12584g, tK(CUU)6, CAGL0J00187g, CAGL0K12342g, tC(GCA)1, CAGL0J06160g, CAGL0J08932g, CAGL0H07645g, CAGL0E02893g, CAGL0D05060g, CAGL0F06743g,
CAGL0G10087g, tD(GUC)5, CAGL0D03740g, tQ(UUG)3, CAGL0C00858g, CAGL0H08712g, CAGL0G01782g, CAGL0F07249g, tK(CUU)8, RIB7, CAGL0M12474g, CAGL0M05115g, tG(GCC)7, CAGL0L00227g, CAGL0F05599g, CAGL0K11814g, CAGL0H05951g, CAGL0A01193g, CAGL0G09152g, CAGL0H06435g, TRP1, CAGL0F03201g, MCX1, CAGL0G00550g, CAGL0J04708g,
CAGL0M13035g, CAGL0M13959g, CAGL0L08096g, CAGL0D03234g, CAGL0L05104g, CAGL0L10494g, CAGL0C01969g, tK(CUU)11, CAGL0B00330g, CAGL0D00682g, CAGL0E05962g, CAGL0G00506g, CAGL0H10450g, CAGL0M03366g, CAGL0M11880g, CAGL0L01485g, CAGL0M04125g, CAGL0C02387g, CAGL0K07436g, CAGL0K12738g, CAGL0J02310g, tR(UCU)3, CAGL0M03289g, CAGL0F06237g, CAGL0C01441g,
CAGL0I08877g, CAGL0I01980g, CAGL0M12573g, CAGL0I01254g, GSH1, CAGL0A02992g, CAGL0L05368g, CAGL0J08756g, KSS1, TLC1, CAGL0G05544g, CAGL0M06633g, CAGL0G09218g, CAGL0L02541g, EUG1, CAGL0B01617g, LAF1, CAGL0H01749g, CAGL0M09537g, CAGL0M13673g, CAGL0M03663g, CAGL0L05170g, CAGL0L12936g, CAGL0D05280g, CAGL0G03135g,
tS(AGA)5, CAGL0D02728g, CAGL0D00902g, CAGL0K09372g, EPA19, CAGL0I07601g, CAGL0F03179g, RIB3, CAGL0M07117g, CAGL0H00869g, CAGL0B01969g, tA(AGC)6, CAGL0K04466r, tP(AGG)1, CAGL0E02123g, CAGL0G05181g, CAGL0M02519g, CAGL0F02827g, CAGL0G09911g, RPM2, CAGL0F05643g, CAGL0H10428g, CAGL0I05588g, CAGL0F04697g, CAGL0M03179g,
CAGL0H06985g, CAGL0F00341g, CAGL0H02057g, CAGL0M05797g, CAGL0I01298g, CAGL0M00264g, CAGL0K07744g, CAGL0A02629g, CAGL0F08558r, CAGL0H03025g, CAGL0I05098g, CAGL0I06006g, CAGL0F06501g, CAGL0J11154g, INO4, PHM1, CAGL0L00693g, tL(CAA)6, CAGL0H10560g, CAGL0B03179g, CAGL0E02299g, CAGL0B04169g, CAGL0G09086g, CAGL0M07315g, RDN5-1.3,
tC(GCA)3, CAGL0K10516g, CAGL0M05995g, CAGL0C01375g, CAGL0G01562g, CAGL0L05302g, CAGL0D04180g, CAGL0J05544g, CAGL0K11275g, CAGL0K09350g, CAGL0K10626g, MGE1, CAGL0B04873g, CAGL0F03751g, CAGL0K02365g, CAGL0B01595g, CAGL0H09658g, CAGL0M03564r, CAGL0M12001g, CAGL0D04070g, CAGL0I09680g, CAGL0M11770g, CAGL0K02563g, tT(AGU)1, CAGL0G03663g,
CAGL0H01881g, CAGL0H02673g, ALG5, CAGL0H10202g, CAGL0M04213g, CAGL0K05063r, CAGL0F01573g, CAGL0C02233g, CAGL0J02112g, CAGL0F08503g, CAGL0L03938g, tE(UUC)1, HOM3, CAGL0H01177g, CAGL0C05269g, HAP5, CAGL0I01672g, CAGL0G08107g, PHO23, CAGL0B03223g, CAGL0E03476g, MSH2, CAGL0B02277g, tD(GUC)2, CKA1,
CAGL0M07832g, CAGL0A03971g, AFT2, CAGL0K01067g, CAGL0D01672g, CAGL0J08074g, CAGL0E00891g, tR(CCG)1, CAGL0L02431g, CAGL0B01331g, CAGL0H06787g, CAGL0K11341g, CAGL0G07381g, CAGL0K03905g, CAGL0M10395g, HPT1, CAGL0K03795g, CAGL0L04048g, CAD1, CAGL0L04554g, CAGL0L11176g, CAGL0L04444g, CAGL0K06105g, CAGL0L09867g, CAGL0K08558g,
CAGL0D06622g, CAGL0I04015r, CAGL0E00715g, CAGL0K08712g, RDN5-1.8, CAGL0F08591g, CAGL0I04488g, CAGL0I02002g, CAGL0C05027g, SDT1, CAGL0E02651g, CAGL0H10010g, CAGL0M02453g, CAGL0C02101g, CAGL0A02552g, CAGL0I07931g, CAGL0K10406g, CAGL0I05060g, CAGL0D00726g, CAGL0I07073g, CAGL0L10956g, CAGL0C00792g, CAGL0I02244g, CAGL0K10824g, CAGL0B00396g,
CAGL0J10032g, CAGL0D02046g, CAGL0K07788g, CAGL0E04268g, CAGL0E06116g, CAGL0D03300g, CAGL0D02101r, VPS15, CAGL0I09658g, CAGL0L06314g, CAGL0K01265g, CAGL0J04224g, CAGL0D06380g, CAGL0K11616g, CAGL0I02310g, CAGL0I06941g, tQ(UUG)4, CAGL0M00242g, ADK1, CAGL0L10120g, CAGL0I06314g, CAGL0K09064g, CAGL0E04950g, CAGL0A01848g, CAGL0M13563g,
CAGL0M01452g, tA(AGC)9, CAGL0H04697g, CAGL0K04499g, CAGL0F05335g, CAGL0J01309g, CAGL0D04796g, PHO2, CAGL0L09108g, CAGL0A03652g, ISW1, CAGL0L09845g, CAGL0M12991g, CAGL0J09526g, MET22, CAGL0D05654g, CAGL0D00572g, tT(AGU)7, CAGL0H05753g, CAGL0M11652r, CAGL0H07447g, CAGL0L08481g, CAGL0C04873g, CAGL0I03322g, CAGL0C02739g,
CAGL0M01562g, CAGL0L08272g, CAGL0K10846g, CAGL0F07557g, CAGL0K01485g, CAGL0F08679g, CAGL0H08129g, CAGL0J03520g, CAGL0L08866g, BMT4, CAGL0G00874r, CAGL0F04345g, CAGL0I05478g, CAGL0G06842g, CAGL0H04059g, CAGL0J02794g, CAGL0J12067g, CAGL0H07095g, CAGL0J03740g, CAGL0L08778g, BPL1, CAGL0J02024g, CAGL0D02024g, CAGL0G05467g, RIX1,
CAGL0J06380g, tI(AAU)2, CAGL0H02321g, tV(AAC)8, CAGL0J03146g, CAGL0M09020g, CAGL0F06127g, CAGL0M13981g, CAGL0A01562g, CAGL0G01342g, CAGL0M10197g, CAGL0J00583g, CAGL0I05984g, CAGL0H02387g, CAGL0L08602g, CAGL0G02167g, CAGL0L03377g, SKO1, CAGL0J05412g, CAGL0A04213g, CAGL0G05896g, CAGL0M02167g, CAGL0D04444g, CAGL0D06556g, CAGL0D03410g,
CAGL0M06699g, CAGL0J01914g, CAGL0F07007g, CAGL0I03300g, CAGL0F02365g, CAGL0I04704r, CAGL0A00583g, tK(CUU)10, CAGL0H07023g, CAGL0I07469g, CAGL0L04928g, CAGL0E04686g, CAGL0I09130g, CAGL0H08459g, CAGL0L08316g, RPN4, CAGL0K08360g, CAGL0J11550g, CAGL0I06116g, CAGL0J02904g, TIF3, CAGL0J04268g, CAGL0L06446g, CAGL0F05489g, CAGL0J00517g,
CAGL0C05225g, CAGL0K07175r, CAGL0I08591g, CAGL0I02596g, CAGL0I01034g, CAGL0H02277g, CAGL0I03366g, CAGL0K07920g, CAGL0L05500g, CAGL0D06600g, CAGL0K02937g, CAGL0A02706g, CAGL0H03333g, tE(UUC)4, PRO3, CAGL0E02057g, CAGL0I02794g, CAGL0I09570g, HIS4, CAGL0E04378g, CAGL0L07810g, CAGL0C00968g, PDX3, CAGL0H05863g, CAGL0A04389g,
CAGL0I01848g, CAGL0G02893g, CAGL0H07315g, tQ(UUG)5, CAGL0I02354g, CAGL0J10472g, CAGL0I05918g, CAGL0G08404g, CAGL0B02541g, CAGL0M01782g, CAGL0L11726g, CAGL0I07117g, CAGL0F02013g, CAGL0L11066g, CAGL0B00418g, CAGL0G04345g, CAGL0B02794g, CAGL0D04642g, CAGL0J08371g, CAGL0H03817g, CAGL0C00561g, CAGL0F01133g, EPA9, CAGL0H05764g, CAGL0D06534g,
ERG10, CAGL0L03047g, CAGL0G00330g, CAGL0M03355g, CAGL0M06765g, GWT1, tT(AGU)5, CAGL0L03113g, CAGL0G09273g, CAGL0D04884g, CAGL0L07040g, CAGL0H09768g, CAGL0A04125g, CAGL0B01485g, CAGL0E05434g, CAGL0H10208g, CAGL0K03751g, CAGL0M00418g, CAGL0H01771g, CST6, CAGL0J09702g, CAGL0J07348g, CAGL0L08624g, CAGL0K04191g, CAGL0B02079g,
CAGL0H07755g, CAGL0A02024g, CAGL0L02255g, CAGL0I05434g, CAGL0J09130g, CAGL0K01287g, CAGL0J05874g, CAGL0L04400g, CAGL0C01595g, CAGL0M10109g, CAGL0G02882r, CAGL0H08778g, CAGL0H05225g, CAGL0L04356g, CAGL0G05874g, CHS3, CAGL0K04708g, CAGL0F03261g, NAS6, CAGL0H08866g, CAGL0H02123g, CAGL0B04961g, CAGL0J06688g, CAGL0D03212g, CAGL0J10098g,
CAGL0B02409g, CAGL0L12408g, ERG6, CAGL0F00231g, CAGL0J06666g, CAGL0F00429g, CAGL0K11682g, CAGL0A02343g, URA5, CAGL0H06545g, CAGL0L07898g, CAGL0L10780g, CAGL0E05522g, CAGL0J09900g, CAGL0F05709g, CAGL0K04785g, CAGL0M11572g, CAGL0C04543g, tV(AAC)7, CAGL0I00770g, CAGL0H07623g, CAGL0H04691g, CAGL0J01199g, CAGL0J04950g, CAGL0B02755g,
CAGL0J01661g, CAGL0K03773g, CAGL0H06259g, CAGL0D02970g, CAGL0H05423g, tT(AGU)2, CAGL0F08943g, CAGL0M09130g, CAGL0K02915g, CAGL0F06589g, CAGL0G06864g, CAGL0L12584g, CAGL0I06226g, CKB1, CAGL0G04433g, CAGL0I08151g, CAGL0G06116g, CAGL0E04400g, CAGL0C02981g, CAGL0A03993g, CAGL0M06325g, CAGL0G03245g, CAGL0L00205g, CAGL0I01914g, tA(AGC)4,
CAGL0J08118g, CAGL0G00528g, CAGL0F06633g, ERG27, CAGL0K03355g, CAGL0E01111g, CAGL0B04213g, FMP29, CAGL0L10934g, tL(UAG)2, CAGL0L03652g, CAGL0L04836g, SGF11, CAGL0H03575g, CAGL0K09482g, CAGL0A04345g, CAGL0L10208g, CAGL0M09339g, CAGL0D00374g, CAGL0B03971g, CAGL0K06853g, CAGL0F01727g, CAGL0K01837g, CAGL0H08239g, CDC33,
CAGL0G03641g, CAGL0M02365g, CAGL0H02695g, CAGL0A02860g, CAGL0K02145g, CAGL0I07975g, GCN4, APE1, CAGL0K09394g, CAGL0I00550g, CAGL0B03899g, CAGL0M00836g, GAT1, CAGL0K00627g, CAGL0H00825g, CAGL0K05687g, tQ(UUG)6, CAGL0H02717g, CAGL0F07931g, CAGL0E03245g, CAGL0J09790g, CAGL0D04004g, CAGL0M01848g, tG(CCC)1, CAGL0I07711g,
CAGL0L09185g, GDI1, CAGL0F07051g, CAGL0K03839g, CAGL0F03333g, CAGL0I08767g, RIB2, tI(AAU)8, CAGL0L03872g, CAGL0E02673g, CAGL0G01474g, ABP1, CAGL0L08360g, YKU80, CAGL0H07865g, CAGL0G06732g, CAGL0F02299g, CAGL0J08481g, CAGL0F01001g, CAGL0L12892g, CAGL0E06336g, CAGL0J09746g, CAGL0K04323g, CAGL0K04213g, CAGL0B03575g,
DBP3, CAGL0M03817g, CAGL0F05973g, CAGL0G01166g, CAGL0J05434g, CAGL0D05676g, CAGL0G06886g, CAGL0M11462g, CAGL0K07348g, CAGL0I02090g, CAGL0I08063g, CAGL0D00836g, CAGL0L00803g, CAGL0D00396g, CAGL0H01265g, CAGL0A04741g, INO1, CAGL0M02959g, tI(AAU)3, tW(CCA)3, NMT1, tR(UCU)4, CAGL0B03201g, COX6, CAGL0L06798g,
CAGL0L02673g, tH(GUG)4, CAGL0G02013g, CAGL0G01969g, ZAP1, CAGL0I06853g, CAGL0L02079g, OAZ1, CAGL0A01067g, CAGL0F02057g, CAGL0G04587g, CAGL0M12683g, CAGL0G03729g, CAGL0H02167g, CAGL0M13585g, CAGL0C01881g, CAGL0M12364g, CAGL0E04642g, CAGL0M04895g, tI(AAU)6, tG(GCC)3, CAGL0K01661g, CAGL0D06154g, CAGL0B02695g, CAGL0F08965g,
CAGL0M05871r, TIF6, HMX1, tM(CAU)3, CAGL0L02519g, CAGL0L13288g, CAGL0E04906g, CAGL0L13046g, CAGL0K09152g, CAGL0E01155g, CAGL0L06336g, MET12, CAGL0B03333g, GPR1, CAGL0J10179g, CAGL0F04653g, MUK1, NUT1, CAGL0H02871g, CAGL0G05445g, CAGL0A02596g, CAGL0H03465g, CAGL0F03773g, SUP35, CAGL0L04832g,
CAGL0M03113g, CAGL0G04147g, FIS1, CAGL0I06710g, CAGL0G06930g, CAGL0J07876g, CAGL0F08877g, CAGL0I02288g, CAGL0G02871g, CAGL0M06237g, CAGL0F01903g, CAGL0G06798g, VPS1, CAGL0B03663g, CAGL0G04411g, CAGL0M13453g, CAGL0M04411g, CAGL0F08459g, tR(ACG)4, CAGL0E03850g, CAGL0H02893g, CAGL0L09999g, CAGL0J08437g, CAGL0F09141g, RFS1,
CAGL0D02332g, CAGL0D06292g, tT(AGU)4, CAGL0I04642g, CAGL0K02695g, CAGL0J06402g, CAGL0F02541g, CAGL0B03861g, CAGL0B00880g, YAP7, HTB1, CAGL0F01221g, CAGL0K07183g, CAGL0G07529g, SPP1, CAGL0E01661g, CAGL0M11264g, CAGL0H01045g, CAGL0J10780g, tA(UGC)2, CAGL0G02255g, CAGL0D05318g, CAGL0L03846g, CAGL0H06457g, CAGL0A01584g,
CAGL0I00726g, CAGL0M12793g, CAGL0J01265g, CAGL0F01859g, CAGL0G07579g, CAGL0M12100g, CAGL0K08272g, tF(GAA)2, CAGL0C02145g, CAGL0D03806g, CAGL0L10879r, CAGL0H05313g, ITS1, CAGL0J07953r, CAGL0K07942g, CAGL0H08954g, CAGL0C01815g, CAGL0C04213g, tP(UGG)1, CAGL0J00132g, CAGL0M06457g, CAGL0H05203g, CAGL0B02299g, CAGL0H01595g, CAGL0I01606g,
EPA10, CAGL0M07205g, CAGL0H03289g, PWP5, CAGL0L08068g, CAGL0M06545g, CAGL0F00253g, CAGL0G02717g, CAGL0C01397g, CAGL0L04092g, CAGL0I04202g, CAGL0C01331g, CAGL0K10098g, CAGL0G07425g, CAGL0F09185g, CAGL0J05830g, CAGL0J00935g, CAGL0K10692g, CAGL0H07139g, CAGL0F05511g, CAGL0E01067g, TNA1, CAGL0I09240g, CAGL0M10043g, CAGL0H09394g,
CAGL0C04004g, CAGL0L03960g, CAGL0E05192g, BMT2, CAGL0D01628g, CAGL0E04114g, CAGL0B00748g, MET1, CAGL0D04834g, CAGL0M10978g, SDH1, CAGL0M09911g, CAGL0J06490g, CAGL0E02717g, CAGL0M10505g, CAGL0G09867g, CAGL0L05610g, CAGL0J04510g, YPD1, CAGL0H01617g, CAGL0M09801g, CAGL0M06171g, CAGL0M12815g, CAGL0E03608g, CAGL0J09482g,
CAGL0L05742g, CAGL0G05830g, CAGL0G00869r, CAGL0H01947g, CAGL0J11528g, CAGL0C04587g, CAGL0J11506g, CAGL0K05401g, CAGL0H07469g, CAGL0I00858g, RDN58-1.7, EMG1, CAGL0F08305g, CAGL0L01243g, CAGL0A01001g, CAGL0H04851g, CAGL0L11132g, CAGL0D01518g, CAGL0K04873g, CAGL0K03927g, CAGL0J10054g, CAGL0M00374g, CAGL0M03949g, CAGL0L08954g, CAGL0D01430g,
CAGL0C00836g, CAGL0J05962g, CAGL0K10076g, CAGL0D01210g, CAGL0J04928g, CAGL0E05566g, CAGL0L06534g, CAGL0B04125g, CAGL0J09548g, CAGL0D03146g, CAGL0L02739g, CAGL0K10898r, SPE4, CAGL0I06765g, CAGL0J10582g, CAGL0H03421g, CAGL0G06380g, CAGL0L10384g, CAGL0J07260g, RDN58-1.2, CAGL0H02409g, CAGL0G03069g, CAGL0K11770g, CAGL0K08162g, CAGL0G08646g,
CAGL0A04587g, CAGL0I00814g, CAGL0J01155g, tS(AGA)3, GPA1, CAGL0M09449g, CAGL0M12166g, CAGL0F05555g, CAGL0M04829g, CAGL0M13607g, CAGL0B02981g, CAGL0K12067r, CAGL0J04862g, CAGL0K03707g, CAGL0A02387g, CAGL0G08778g, CAGL0H00957g, BUD5, CAGL0M07447g, YAP3b, CAGL0L12606g, CAGL0I09592g, CAGL0M04455g, CAGL0J09042g, CAGL0G08426g,
CAGL0M07693r, CAGL0L03355g, CAGL0M10527g, CAGL0H05159g, CAGL0C00737g, CAGL0L11902g, CAGL0G07711g, VHR1, CAGL0F06693g, CAGL0C03201g, CAGL0K05511g, CAGL0L08910g, CAGL0J09262g, CAGL0K07964g, CAGL0B04719g, CAGL0K04653g, HAL9, CAGL0M09713g, CAGL0J10802g, CAGL0F08151g, CAGL0F02915g, CAGL0E05368g, MED16, CAGL0L04268g, CAGL0B02123g,
CAGL0H01144g, CAGL0F08789g, CAGL0M03069g, CAGL0F07315g, CAGL0K10362g, CAGL0J00957g, CAGL0I10967g, MET28, CAGL0I00572g, CAGL0M10681g, CAGL0D06094g, CAGL0G02541g, CAGL0A00913g, PEX15, CAGL0E05456g, CAGL0K06897g, CAGL0H00528g, CAGL0F03465g, CAGL0I07205g, CAGL0K08822g, CAGL0I08327g, CAGL0E03498g, CAGL0K04939g, CAGL0M04653g, CAGL0G05379g,
RTG2, CAGL0M06882r, CAGL0J11814g, CAGL0M06897g, CAGL0J06930g, CAGL0K11363g, CAGL0C03179g, CAGL0J07172g, DUR3, CAGL0D02860g, CAGL0M11088g, CAGL0J08052g, CAGL0B03377g, CAGL0K05247g, CAGL0H04290g, CAGL0L08547g, CAGL0I06446g, CAGL0M06391g, CAGL0I07293g, CAGL0L01529g, CAGL0G05489g, CAGL0H05247g, SWI5, tR(UCU)9, CAGL0L12958g,
CAGL0K01243g, CAGL0G00748g, CAGL0K12232g, CAGL0M07381g, CAGL0J06138g, CAGL0H08910g, CYC8, CAGL0K07898g, CAGL0F05027g, CAGL0L01045g, CAGL0L08103r, tV(AAC)2, CAGL0I01694g, CAGL0K11000g, CAGL0I02332g, CAGL0L05148g, CAGL0M08888g, CAGL0G05159g, CAGL0L07700g, CAGL0I04466g, CAGL0I08547g, CAGL0C04697g, tI(AAU)9, CAGL0M10307g, CAGL0M02640r,
CAGL0L01793g, CAGL0K02090r, CAGL0H08217g, CAGL0C03003g, CAGL0M04059g, CAGL0J03982g, CAGL0M06589g, tA(AGC)5, CAGL0F05819g, CAGL0J02332g, CAGL0K11132g, CAGL0L12716g, tT(AGU)6, CAGL0B03355g, CAGL0G02849g, CAGL0A00935g, CAGL0H08580g, CAGL0I07546r, CAGL0M00440g, CAGL0J11264g, CAGL0E00517g, CAGL0F04257g, CAGL0M08976g, CAGL0I05324g, CAGL0M03707g,
CAGL0L07986g, HEM2, CAGL0K04807g, CAGL0C04851g, CAGL0K05995g, SRB8, CAGL0B02431g, ALG8, CAGL0G01606g, CAGL0I10296g, CAGL0L05984g, CAGL0J01727g, CAGL0K11066g, PDC2, CAGL0H06677g, tV(AAC)9, CAGL0H08261g, CAGL0K03641g, CAGL0D03762g, CAGL0K07832g, CAGL0D01122g, CAGL0H00781g, CAGL0L02035g, PEX5B, CAGL0A04279g,
CAGL0K05621g, CAGL0B03520r, PHM8, CAGL0K01969g, CAGL0B03855g, RDN18-1.3, tT(UGU)3, CAGL0L12034g, CAGL0I09086g, CAGL0G00143g, CAGL0L08382g, CAGL0J07326g, tF(GAA)5, CAGL0J07480g, CAGL0L01683g, CAGL0J07832g, CAGL0F03047g, CAGL0G02321g, CAGL0K00693g, CAGL0L09361g, CAGL0A00253g, ADH6, CAGL0J07150g, CAGL0K10648g, CAGL0C01551g,
CAGL0J02442g, RED1, CAGL0L07084g, PAN1, CAGL0G07997g, CAGL0J11308g, CAGL0F05577g, CAGL0M11726g, CAGL0C02893g, CAGL0L00157g, CAGL0K08844g, CAGL0L06776g, CAGL0C01419g, UPC2B, IME1, CAGL0D01760g, CAGL0L08536g, CAGL0H08107g, CAGL0I01936g, CAGL0G09559g, RIF1, CAGL0H07161g, CAGL0E05302g, CAGL0J10758g, CAGL0M08668g,
CAGL0L13134g, CAGL0E03003g, CAGL0L09493g, CAGL0L01111g, CAGL0F05753g, CAGL0D02134g, CAGL0G01881g, CAGL0C04719g, EPA14b, SPT20, CAGL0K11660g, CAGL0J10714g, CAGL0H05929g, CAGL0E02189g, CAGL0E04026g, CAGL0F05329g, CAGL0G06006g, CAGL0K06479g, CAGL0G09493g, PUB1, CAGL0L13024g, CAGL0A04169g, PWP3, CAGL0I00374g, CAGL0E00231g,
CAGL0J02090g, CAGL0C00385g, CAGL0I00990g, GET2, CAGL0E02167g, CAGL0K09922g, CAGL0J02728g, CAGL0J11616g, CAGL0G00418g, CAGL0C03553g, CAGL0K12386g, CAGL0G07821g, RDN18-1.5, CAGL0L07194g, EPA13, CAGL0L10648g, SNF1, CAGL0A02046g, CAGL0J03245g, CAGL0K06633g, CAGL0M02871g, SYN8, CAGL0K10582g, tR(UCU)5, CAGL0K06380g,
CAGL0L02013g, CAGL0J02860g, CAGL0A00297g, VPH2, CAGL0K05665g, RDN58-1, CAGL0M00946g, CAGL0G09581g, CAGL0G05093g, CAGL0J06732g, CAGL0H04235g, CAGL0L13002g, FPR4, CAGL0G10021g, CAGL0D02288g, CAGL0J05082g, CAGL0A04631g, KNH1, CAGL0F03421g, CAGL0I05962g, CAGL0J02486g, CAGL0F03311g, EPA16, CAGL0K09108g, CAGL0G02651g,
tV(AAC)5, CAGL0G03707g, VPS24, CAGL0B02860g, CAGL0J03806g, CAGL0K09592g, tG(GCC)12, CAGL0L12760g, CAGL0M11682g, tL(UAA)1, STE20, CAGL0J04334g, CAGL0G09779g, CAGL0K01815g, CAGL0F07711g, CAGL0E04312g, CIN5, CAGL0K00231g, CAGL0G04983g, tS(AGA)8, CAGL0J07898g, CAGL0G00864r, CAGL0K04301g, CAGL0D00440g, CAGL0G02519g,
HSP10, CAGL0K11836g, CAGL0D04950g, CAGL0H09328g, CAGL0D04488g, RIB1, CAGL0G02563g, CAGL0K00473g, DUG3, CAGL0G07645g, CAGL0G09229g, CAGL0J00341g, CAGL0K12408g, HOM2, CAGL0L11330g, CAGL0H00704g, DLD1, CAGL0K10604g, tF(GAA)6, CAGL0H08481g, CAGL0F08745g, CIT1, CAGL0J04642g, CAGL0K02409g, CAGL0I00264g,
CAGL0F02233g, CAGL0F03839g, CAGL0J01375g, CAGL0L05918g, CAGL0G03751g, CAGL0K07117g, DIG1, CAGL0F07843g, CAGL0I01210g, CAGL0E00605g, tN(GUU)5, CAGL0F04741g, CAGL0E01265g, CAGL0H02365g, CAGL0L03916g, CAGL0L01023g, BAR1, CAGL0H10164g, CAGL0K09823g, CAGL0G06644g, CAGL0G05742g, CAGL0E02343g, CAGL0J03960g, CAGL0L05412g, CAGL0D05500g,
CAGL0B02365g, CAGL0E01705g, CAGL0K09812g, CAGL0E04422g, CAGL0I09350g, OPI3, CAGL0M00682g, CAGL0I01276g, CAGL0M07685r, CAGL0F00715g, tS(GCU)2, CAGL0L00473g, CAGL0I02728g, CAGL0J00913g, RDN58-1.8, CAGL0M09867g, CAGL0M09636g, CAGL0K01023g, CAGL0A00165g, CAGL0G00792g, CAGL0I01782g, CAGL0D02398g, CAGL0D01892g, CAGL0I08789g, CAGL0L03454g,
CAGL0J04576g, CAGL0C03938g, CAGL0B02145g, CAGL0C00495g, CAGL0L02651g, BIG1, tA(AGC)10, CAGL0M13497g, CAGL0G07315g, CAGL0H04389g, CAGL0G07128g, CAGL0H01309g, CAGL0K10032g, tA(AGC)1, CAGL0G06248g, CAGL0H07557g, CAGL0F03971g, CAGL0E03421g, CAGL0E04158g, CAGL0E04818g, CAGL0M06193g, CAGL0K07007g, TRP5, CAGL0G07843g, CAGL0K03663g,
CAGL0K12188g, tA(UGC)1, CAGL0K03465g, CAGL0K01903g, CAGL0M00704g, CAGL0M01122g, CAGL0K10956g, CAGL0K01793g, CAGL0I10224g, CAGL0L06160g, CAGL0D01452g, CAGL0G05808g, CAGL0I08437g, CAGL0K11550g, CAGL0F06809g, CAGL0K04598r, CDC21, CAGL0J02222g, CAGL0J11704g, CAGL0I09526g, CAGL0M13101g, CAGL0G09064g, DSS4, CAGL0I02398g, TEC1,
CAGL0I02178g, CAGL0L09757g, CAGL0K07139g, CAGL0K00308r, CAGL0M12254g, CAGL0H06721g, CAGL0K11946g, CAGL0G10109g, CAGL0C02717g, CAGL0J11594g, CAGL0H01837g, CAGL0I03432g, CAGL0B04323g, CAGL0L12870g, CAGL0A03883g, CAGL0H05335g, CAGL0A02728g, tY(GUA)5, CAGL0H09680g, CAGL0L11616g, CAGL0F02513g, CAGL0G07689g, CAGL0L00957g, CAGL0L10989r, CAGL0D00484g,
CAGL0H03223g, CAGL0L00517g, CAGL0L09537g, CAGL0I09009g, INO2, CAGL0M09933g, CAGL0E03179g, CAGL0G01276g, CAGL0H01793g, EPA12, CAGL0A04323g, CAGL0K07161g, CAGL0J01067g, CAGL0K00121g, ERG8, CAGL0I06270g, CAGL0E05676g, CAGL0I02046g, ATG16, CAGL0I10835g, tY(GUA)1, CAGL0F04983g, RDN18-1.2, CRZ1, CAGL0J01023g,
OPI1, CAGL0A01650g, CAGL0I07887g, CAGL0D01056g, CAGL0J07700g, CAGL0M04719g, CAGL0G01232g, CAGL0M11990g, CAGL0J01111g, CAGL0G00682g, GRX7, CAGL0M10956g, CAGL0C02871g, CAGL0J03190g, CAGL0E01529g, CAGL0D06710g, CAGL0J07282g, CAGL0L02607g, CAGL0M10593g, tI(UAU)1, CAGL0K04983g, CAGL0A04477g, CAGL0H07029g, CAGL0K02299g, CAGL0I04510g,
CAGL0E01947g, CAGL0G09625g, MDH1, CAGL0F04785g, CAGL0G07755g, CAGL0I00924g, KES1, CAGL0J00297g, tA(AGC)3, CAGL0L03388g, CAGL0J00968g, CAGL0K05533g, CAGL0D05324g, CAGL0L08514g, SUT2, CAGL0G06622g, CAGL0M02035g, CAGL0H04103g, CAGL0M02123g, CAGL0C01749g, MATalpha2, CAGL0M05878r, CAGL0F05005g, CAGL0D03256g, CAGL0G08910g,
CAGL0K04565g, CAGL0L02827g, CAGL0J11352g, CAGL0D01276g, CAGL0G03531g, CAGL0M12232g, CAGL0L04686g, CAGL0E05016g, CAGL0E00759g, CAGL0J10934g, TPD3, CAGL0M12749g, CAGL0M08294g, CAGL0D05632g, CAGL0L09735g, CAGL0I07183g, CAGL0L03894g, CAGL0M03619g, CAGL0A02673g, CAGL0M07491g, ADO1, tV(UAC)2, CAGL0J04774g, CAGL0L10802g, CAGL0H02431g,
CAGL0H05797g, CAGL0J02128g, CAGL0I07425g, CAGL0H03905g, CAGL0F07425g, ERG5, CAGL0G01320g, CAGL0L02959g, CAGL0F02167g, CAGL0E00363g, CAGL0L08976g, CAGL0L02915g, CAGL0J04598g, NIT3, CAGL0B00814g, CAGL0C03575g, YBP1, CAGL0M01892g, CAGL0I06919g, CAGL0I08855g, SIR3, CAGL0E06446g, CAGL0K09306g, CAGL0G08602g, CAGL0L09229g,
CAGL0H06303g, CAGL0J03388g, CAGL0J08613g, CAGL0K03333g, CAGL0L05060g, CAGL0D04026g, CAGL0B02761g, CAGL0B04411g, CHS3B, RDN5-1.7, CAGL0G04059g, CAGL0F07887g, CAGL0K10296g, CAGL0H04609g, CAGL0J07766g, CAGL0L05390g, CAGL0E02981g, LAS21, CAGL0G04521g, CAGL0B03091g, EPA15, CAGL0D03520g, DID4, URA7, CAGL0I04928g,
CAGL0M06215g, CAGL0E01903g, CAGL0J11682g, CAGL0H03410r, MCM1, BEM2, CAGL0L08800g, CAGL0I08085g, CAGL0I05082g, CAGL0F03619g, CAGL0L05544g, UBP8, THR4, CAGL0D06490g, SHE9, CAGL0C04026g, CAGL0I04328g, CAGL0H00286g, CAGL0K10890g, CAGL0J09856g, CAGL0M05687g, CAGL0H09944g, CAGL0H08525g, CAGL0H05181g, FRE6,
CAGL0I08041g, CAGL0M00726g, CCC1, CAGL0G04389g, CAGL0I05038g, CAGL0C05533g, tS(AGA)7, CAGL0J00561g, GCN2, CAGL0K02629g, AP5, CAGL0B01837g, ERG3, CAGL0M04741g, MT-IIB, CAGL0L10582g, CAGL0A02926g, CAGL0M06985g, ERG20, CAGL0L01441g, CAGL0L07106g, CAGL0F05929g, CAGL0C04499g, CAGL0D00946g, ALD5,
CAGL0D00627r, CAGL0B04895g, CAGL0K09548g, CAGL0K06369g, CAGL0F08481g, CAGL0K01045g, CAGL0H04213g, CAGL0J06842g, CAGL0J08140g, SSK1, CAGL0C01639g, CAGL0D03124g, CAGL0H02079g, CAGL0B01375g, RDN25-1.8, CAGL0H01001g, CAGL0F08525g, CAGL0B02651g, CAGL0J02464g, CAGL0L05258g, CAGL0K04631g, CAGL0G02123g, CAGL0G09339g, CAGL0M08426g, EPA8,
CAGL0K11638g, CAGL0I03410g, CAGL0M02717g, CAGL0C01287g, SHB17, CAGL0H05357g, CAGL0M02607g, CAGL0K03861g, CAGL0M02321g, CAGL0K04103g, CAGL0J00803g, CAGL0J05456g, CAGL0K12078g, CAGL0K10164g, CAGL0E02453g, ERG7, CAGL0G00946g, CAGL0C04829g, CAGL0L11088g, CAGL0G07909g, YAP3, GLN1, CAGL0F07095g, CAGL0L11220g, CAGL0A03080g,
CAGL0L12166g, CAGL0B04059g, CAGL0F06259g, CAGL0A01892g, CAGL0H08371g, CAGL0M07687r, CAGL0H10054g, CAGL0B00836g, CAGL0G05676g, CAGL0G06292g, CAGL0K04433g, CAGL0J04906g, CAGL0L05478g, CAGL0L10890g, CAGL0J09724g, tD(GUC)9, CAGL0J01397g, tW(CCA)1, CAGL0K12364g, CAGL0I03608g, CAGL0M11236g, tW(CCA)5, tN(GUU)9, CAGL0B00528g, BNA3,
CAGL0I10582g, CAGL0C01353g, CAGL0J00781g, CAGL0I09306g, CAGL0K00891g, CAGL0J01800g, RDN18-1.4, CAGL0J04026g, CAGL0K01529g, CAGL0J08657g, CAGL0D06314g, CAGL0C01463g, SUT1, CAGL0J00319g, CAGL0H08503g, CAGL0M04873g, CAGL0H04301g, CAGL0B04147g, CAGL0G04455g, MFA2, CAGL0K06457g, CDC34, CAGL0H07733g, CAGL0M00550g, CAGL0I09438g,
CAGL0G07175g, CAGL0K05093g, CAGL0K06435g, CAGL0I09108g, CAGL0K05005g, CAGL0J11880g, RHR2, IDP1, CAGL0F05445g, CAGL0I02112g, CAGL0K10010g, RAP1, CAGL0I03542g, CAGL0J08866g, CAGL0K03993g, CAGL0M04345g, CAGL0J07964g, CAGL0G05720g, CAGL0K09284g, CAGL0F01177g, CAGL0C03311g, CAGL0L08712g, CAGL0K12518g, CAGL0K03883g, SWM1,
CAGL0K07029g, CAGL0L07634g, CAGL0H09108g, CAGL0J02134g, CAGL0M12452g, CAGL0G08041g, CAGL0E04774g, CAGL0L04818g, CAGL0G03861g, CAGL0G05522g, CAGL0B01144g, CAGL0F07821g, CAGL0F02255g, CAGL0E04862g, CAGL0G00352g, HO, CAGL0L12628g, CAGL0I00506g, CAGL0I04125g, CAGL0K02211g, CAGL0D01166g, CAGL0J08569g, CAGL0L03157g, tW(CCA)2, tS(AGA)6,
HLP, SUM1, GAL83, MMM1, PHM3, CAGL0F07689g, CAGL0J05588g, CAGL0M02629g, CAGL0H00759g, CAGL0H09042g, CAGL0D05082g, CAGL0B00286g, CAGL0K03245g, CAGL0M00484g, CAGL0K09240g, CAGL0H02937g, CAGL0L07920g, CAGL0G04719g, tQ(UUG)2, CAGL0M02915g, tV(AAC)4, CAGL0E02145g, CAGL0L11440g, CAGL0G05071g, CAGL0J02552g,
CAGL0M10021g, CAGL0M07227g, CAGL0L03135g, CAGL0D05896g, LYS7, CAGL0H04719g, CAGL0G08492g, tD(GUC)1, CAGL0I05412g, CAGL0J06270g, CAGL0I09768g, CAGL0M13541g, CAGL0C02827g, NUD1, CAGL0I05522g, RDN5-1.4, CAGL0J09328g, CAGL0J03542g, CAGL0B00572g, CAGL0B00594g, CAGL0E04972g, CAGL0J06996g, CAGL0M02563g, CAGL0B02255g, GET3,
CAGL0K03685g, CAGL0A00627g, CYT1, CAGL0M08360g, CAGL0B01903g, CAGL0A01023g, CAGL0B04103g, CAGL0G00660g, CAGL0A03036g, CAGL0D01837g, CAGL0H00913g, CAGL0L11044g, CAGL0M07942g, CAGL0K08250g, CAGL0M02255g, CAGL0B02321g, CAGL0L10626g, CAGL0A01914g, CAGL0F01023g, CAGL0I07535g, CAGL0M13013g, CAGL0A02970g, YAK1, VRG4, CAGL0L12276g,
CAGL0M03795g, CAGL0H07799g, CAGL0F07535g, PEX12, CAGL0G02783g, CAGL0F02453g, CAGL0A04532r, CAGL0J01699g, tI(AAU)7, tG(GCC)1, CAGL0A01177g, CAGL0H05709g, CAGL0J02750g, CAGL0M09317g, CAGL0M04587g, tM(CAU)4, CAGL0G03377g, CAGL0H04785g, CAGL0B00352g, CAGL0M02937g, CAGL0H00979g, tR(CCU)1, MCM16, CAGL0L02585g, CAGL0L05962g,
CAGL0A03410g, tF(GAA)3, CAGL0M13266g, CAGL0D04840g, CAGL0G06600g, CAGL0L08228g, tY(GUA)4, CAGL0A02816g, CAGL0M06941g, CAGL0C03960g, CAGL0J08272g, RPH1, CAGL0E03432g, CAGL0D01606g, CAGL0E04224g, CAGL0D00550g, CAGL0J09372g, tA(AGC)8, CAGL0K01155g, CAGL0L10092g, CAGL0I00440g, CAGL0H04169g, CAGL0L13266g, CAGL0L07942g, CAGL0K00957g,
CAGL0M14047g, CAGL0L06374g, CAGL0H00737g, tA(UGC)4, CAGL0M06259g, CAGL0M10238r, CAGL0F06787g, CAGL0I09328g, CAGL0M08228g, CAGL0C00671g, CAGL0F02783g, CAGL0K02167g, CAGL0A04543g
